DNA restriction-modification system
Pseudomonas aeruginosa PAO1, Gene Ontology annotations

A defense process found in many bacteria and archaea that protects the organism from invading foreign DNA by cleaving it with a restriction endonuclease. The organism's own DNA is protected by methylation of a specific nucleotide, which occurs immediately following replication, in the same target site as the restriction enzyme.

Identifier: GO:0009307
Parent terms: is a DNA modification; is a clearance of foreign intracellular DNA
Aspect: biological process
Evidence codes: IBA biological aspect of ancestor

Genes annotated directly (1):
- PA2734 (hypothetical protein): involved in, IBA
